microRNA set: rRNA modification
Species: Homo sapiens
Database: miEAA, miRPathDB GO Biological process mature

microRNAs (2):
- hsa-miR-6763-5p
- hsa-miR-3150a-3p
